# Etnk1

Organism: Mus musculus
Source: miEAA, miRTarBase mature

microRNAs (5):
- mmu-miR-362-5p
- mmu-miR-301b-3p
- mmu-miR-26a-5p
- mmu-miR-17-5p
- mmu-miR-19b-3p
